GO term: GTP cyclohydrolase I activity
Species: Gallus gallus
Database: Gene Ontology annotations
Description: Catalysis of the reaction: GTP + H2O = 7,8-dihydroneopterin 3'-triphosphate + formate + H+.
Identifier: GO:0003934
Parent terms: is a GTP cyclohydrolase activity
Aspect: molecular function
Evidence codes: IBA biological aspect of ancestor; IDA direct assay; IEA electronic annotation; IMP mutant phenotype; ISS sequence or structural similarity

Genes annotated directly (1):
- GCH1 (GTP cyclohydrolase 1): enables, IDA PMID:9226880; IMP PMID:9226880; IEA; IBA; 1 more
